GOLGI CISTERNA
Homo sapiens, Enrichr library COMPARTMENTS Curated 2025

Set type: proteins located in a subcellular compartment
Resource: https://compartments.jensenlab.org/Search

Genes (65):
GOLGA8H, BCL11B, NECAB3, YIPF2, TMEM87A, NSG2, RAB30, GCC1, GALNT1, GOLGA6A, GPHRA, GOLGA6B, GOLGA8J, B4GALT2, B3GALT6, B4GALT7, RAB34, GOLGA8N, RAB21, MAN2A1, GOLGA8O, LYSET, YIPF1, ST3GAL3, GOLGA8B,
GOLGA8A, ST3GAL4, GOLGA6D, GOLPH3, GOLGA3, FUT5, GOLT1A, GOLPH3L, GOLGA2, GCNT1, GOLGA8K, TMEM59, GOLGA8R, ATP2C1, STX16, TMEM115, GOLGA8F, HLA-A, HID1, LLGL1, GOLGA8Q, ARAP1, YIPF6, SLC30A5, GOSR1,
SGMS1, B4GALT3, ASAP2, SORL1, ST3GAL1, FUT2, XYLT1, FUT7, GOLGA8T, GOLGA6C, B4GALT1, GOLGA8M, FUT4, SLC30A7, GOLGA8S
